GO term: anthranilate synthase activity
Species: Schizosaccharomyces pombe
Database: Gene Ontology annotations
Description: Catalysis of the reaction: chorismate + L-glutamine = anthranilate + pyruvate + L-glutamate.
Identifier: GO:0004049
Parent terms: is a oxo-acid-lyase activity
Aspect: molecular function
Evidence codes: IBA biological aspect of ancestor; IEA electronic annotation; ISO sequence orthology

Genes annotated directly (2):
- trp1 (anthranilate synthase component II): contributes to, IBA | enables, IEA
- trp3 (anthranilate synthase component I): enables, IEA; ISO
